deltoid tuberosity development
Gallus gallus, Gene Ontology annotations

The process whose specific outcome is the progression of the deltoid tuberosity over time, from its formation to the mature structure. The deltoid tuberosity is the region on the shaft of the humerus to which the deltoid muscle attaches. The deltoid tuberosity develops through endochondral ossification in a two-phase process; an initiating tendon-dependent phase, and a muscle-dependent growth phase.

Identifier: GO:0035993
Parent terms: is a animal gross anatomical part developmental process; part of limb development; part of bone development
Aspect: biological process
Evidence codes: IEA electronic annotation

Genes annotated directly (1):
- BMP4 (bone morphogenetic protein 4): involved in, IEA
